Organism: Xenopus tropicalis
Source: Alliance of Genome Resources disease annotations
Evidence codes: IEA electronic annotation

Associated genes (2):
- adam10 (ADAM metallopeptidase domain 10): implicated via orthology, IEA based on ADAM10 (Hsa); IEA based on kuz (Dme)
- LOC100491788 (metalloproteinase ADAM10-like): implicated via orthology, IEA based on kuz (Dme)

Disease: Alzheimer's disease 18
An Alzheimer's disease that has material basis in a mutation in the ADAM10 gene on chromosome 15q21.
Identifier: DOID:0110050
Synonyms: AD18; Alzheimer's disease 18, late onset; Alzheimer disease 18; late-onset Alzheimer disease-18
Parent terms: is a monogenic disease; is a Alzheimer's disease
